interleukin-19-mediated signaling pathway
Sus scrofa, Gene Ontology annotations

The series of molecular signals initiated by interleukin-19 binding to its receptor on the surface of a target cell, and ending with the regulation of a downstream cellular process, e.g. transcription.

Identifier: GO:0140854
Synonyms: IL19-mediated signalling pathway
Parent terms: is a cytokine-mediated signaling pathway
Aspect: biological process
Evidence codes: IEA electronic annotation

Genes annotated directly: involved in, IEA (4):
IL19 IL20RA JAK1 NCK1
